PRDX2 (Homo sapiens): relations recorded in MSigDB transcription factor motif sets

PRDX2 has its expression controlled by ALX1; GATA1; HNF1A; NR3C1; PAX4; POU3F2; TRAF4.